Organism: Homo sapiens
Source: Human Reference Atlas ASCT+B tables
Organ: allen brain
References: Siletti, Kimberly et al. 2022. "Transcriptomic diversity of cell types across the adult human brain." bioRxiv. https://doi.org/10.1101/2022.10.12.511898; https://doi.org/10.1101/2022.10.12.511898

Gene markers (5):
- AC084149.2
- CARNS1 (carnosine synthase 1)
- CRYAB (crystallin alpha B)
- SLC5A11 (solute carrier family 5 member 11)
- TF (transferrin)

Cell type: Oligo_49, allen brain
Located in: brain
